NR2F2 (nuclear receptor subfamily 2 group F member 2) (part 1 of 8)
Homo sapiens, GTRD 20.06

Method: at least one ChIP-seq meta-cluster of the factor in the promoter, -1000 to +100 bp from the transcription start site

Bound genes (22333):
ENSG00000236269, OXCT2, CCBE1, KRT73-AS1, HLMR1, ENSG00000186448, ENSG00000276470, LRFN3, TMEM64, RNU4ATAC, TRIM4, ETV1, ALPK1, RPL23AP56, PCMTD2, MPZ, C19orf47, RN7SL616P, ZCCHC14, F11-AS1, ENSG00000237039, ENG, SDHD, GASK1B, RALGDS,
RBM12B, ENSG00000226532, TENT2, ZNF84, ENSG00000103200, SLC60A2, TBK1, SRPRA, ADORA2A-AS1, PLA2G5, ENSG00000254553, SNX33, IER2, DNAJA2-DT, AC125603.4, ZNF844, GDAP1L1, HMGB3P21, LINC02693, HIF1A-AS3, FAM229A, ARHGAP25, CALCOCO2, ENSG00000234690, PDE8A,
ENSG00000264813, AC010205.1, RHPN1, HMOX1, AC005920.1, RPS10P15, RPS15AP29, ENSG00000224614, ACLY, CLMB, AC022113.1, ZBED8L, ENSG00000250330, CSPG5, LOC124902629, KCNJ8, GMPPA, SELENBP1, ENSG00000267952, AC068385.1, IL12RB2, UGDH-AS1, ADAD2, ENSG00000219529, TGIF2,
SEPHS1P6, TSC22D1, PNCK, OR56A4, ENSG00000258010, CFAP47, LINC02280, GFOD3P, ATP1B1, PLCH1, ENSG00000261574, MYH10, TMEM204, FGD2, CASKIN1, ENSG00000272205, MARK3, CZIB, TMF1, GRIN2B, ENSG00000258402, TMEM120A, CENPH, ENSG00000197364, BANK1,
MEF2C, ENSG00000279771, MIR3943, TUBGCP3, LBH, HSPB1, GALNT7-DT, MIR5582, AC022167.1, VPS72, LZTR1, ENSG00000274299, NDUFAF6, RN7SKP104, FAM217B, ENSG00000171570, AC128687.2, COMMD5, ENSG00000258692, DIS3, ZNF283, ENSG00000256164, LINC01506, TENT4A, MAPK12,
ENSG00000257221, AREL1, CHMP4B, PRKAR1A, APPL1, TNS4, PLEC, ETFDH, SH2B1, KHDRBS1, ENSG00000248337, ZNF852, RNA5SP72, ZNF622, CFAP100-DT, RRAS, ENSG00000279693, PNMT, EPC1, CYKILR, RNU6-908P, ARHGAP11B-DT, RGSL1, SNORD118, RNU5F-1,
MRPS18C, ENSG00000220871, APOM, GALNS, ENSG00000242908, CACNB2, PPP1R12C, LGR4, ENSG00000257883, CDK10, SIGLEC7, RAB7A, AIRIM, ZNF827, RAPGEF4, ENSG00000242293, ENSG00000241057, LTO1, RORC, RNU6-43P, BCDIN3D-AS1, PCTP, POR, RNU6-1297P, LINC02181,
ARL6IP6, ZNF879, TNIP1, PSMD6, TNRC6B, AC091564.6, NMU, ST6GAL2, LOC100996660, WDR17, KIAA1217, NHLRC4, SLC5A11, MLYCD, ZMYND8, CDH15, PEX19, FZD1, MIR4765, ENSG00000250711, ENSG00000254061, G6PC1, CCDC149, TRGVB, PTGER3,
ENSG00000224157, DERL2, AC092941.2, AC000035.1, LOC730098, ATP2B2, ARHGAP42, ENSG00000272562, ENSG00000249345, ENSG00000171714, CLBA1, SLC25A32, ENSG00000235028, RNU6-233P, WNT4, FGFR2, ENSG00000271230, TMEM230, ZNF581, GAS7, FOXO3B, TUBB2B, LINC02284, TPRG1LP1, ATN1,
MOSPD3, TMEM150C, TMEM38A, PCYT2, CLINT1, DPH6, SUPT3H, ENSG00000249679, SSMEM1, ATP11AUN, ENSG00000277466, ENSG00000241439, ADCYAP1R1, AC103591.3, ANTXR1, IRF9, PPIAP88, AL135937.1, NBEAL1, TSACC, BASP1, ITGA6, CRYZL1, ENSG00000259374, TIMM44,
PRSS41, AL391421.1, ENSG00000196114, SLC38A10, ENSG00000261606, OMD, ENSG00000268784, IRX4-DT, SCG2, FMO5, ENSG00000254067, ENSG00000248275, POPDC3, AC062039.1, YPEL3-DT, PRKDC, TMEM132D-AS1, CISD3, RFX6, C11orf91, RN7SL793P, ENSG00000232369, ENSG00000279021, ASPHD1, ENSG00000246627,
AC005021.1, MYF5, AC027451.1, TBC1D15, SLCO4A1, NDUFB8, AQP4-AS1, AL390860.1, ENSG00000196605, PPP1R14B-AS1, PNRC2, ATP6AP1, R3HDM2, MEIS2, FOXO3, LAMP1, CRLF1, ASH2LP3, ENSG00000267416, ZNF845, TBC1D25, AC005759.1, HTATIP2, SAG, FOXF1,
ENSG00000273997, CNIH4, LOC100421402, RN7SL198P, ENSG00000270576, ENSG00000231139, ENSG00000213772, AP005329.2, ENSG00000282996, MAP2K5, ETV3, ENSG00000224479, MIR7845, CAMTA2, AL034548.1, CIT, ZWILCH, AC113398.2, AL162632.3, DACT2, AL583722.2, PTOV1, PCDHGA8, MRPS10P2, MAPT,
RNA5SP181, MIRLET7I, RNF113A, OXSM, ATG4B, TRAV16, ABCG2, ZHX1, ENSG00000227036, LINC01134, ACY3, STMN1, SEPTIN8, AL049840.6, CLU, PRKCI, ICAM3, NAGA, GPATCH8, UEVLD, ENSG00000279476, ENSG00000235042, RHEX, ENSG00000279631, RANGRF,
ATP5PB, IRAG1, ATIC, PANK2, MATN4, ENSG00000255308, AC074050.3, WDR37, CLCN2, LOC124900228, GPN1, ELF3, RPL12P36, VGLL3, ENSG00000228201, ZNF594, PPP1CC, ZNF17, DLG3-AS1, GLTPD2, RASL12, ENSG00000274430, SAFB2, BORCS5, OTUB2,
TBC1D10B, RRN3, MS4A15, SEPTIN7-DT, CD34, SLC71A3P, ENSG00000259084, RNU2-24P, PPP1R1A, AL445183.1, H3C6, AFF2, LOC124909376, UPF3B, PDE4DIP, CALML4, MRPL47, ENSG00000213204, RN7SL23P, ENSG00000142539, SHPRH, MTCO1P28, IGHVII-60-1, CTNNAL1, ENSG00000226755,
ENSG00000234436, RNU6-416P, SNRPB, RNA5SP75, ANKRD31, LINC00665, SMU1, FST, ZNF681, MRPS11, NR1I2, GNAL, MT-TS1, UBE2Z, ANKRD13C-DT, DBNL, MRPS17, SMG9, P4HA2, ENSG00000279428, PPM1J, C6orf47, CXCL16, RASGRP1, ENSG00000196741,
GLIPR1, XPO1, BCS1L, TSPOAP1-AS1, AL592430.2, ENSG00000213201, TARS1, SNORA16A, UTS2B, LOC100420683, IPO5, NFIA-AS1, FER1L6-AS1, ENSG00000258886, ENSG00000243085, PHF19, LYZ, PTPN23-DT, ARHGAP27, RNF166, AC008808.1, ENSG00000197182, MAP3K14, CBY1, NKX1-2,
OSTM1-AS1, PAIP2, FICD, CCDC27, ZNF451, HSD17B14, PDLIM7, SOWAHC, SIPA1, PKDCC, COL6A1, LRP2BP, ZZEF1, CFAP58, CRHR1, ENSG00000255663, LGI4, ENSG00000279929, APOBEC3D, EFS, FOXJ1, CXorf58, RPL10AP6, AC022784.6, ENSG00000253852,
SUGP1, P2RX2, GREB1L, AC005486.1, ENSG00000225506, TMCO5A, PTX3, SELENOK, TTC39B, AC009126.1, FAP, TOGARAM1, LOXL2-AS1, ENSG00000276949, SLC27A3, AL355581.1, NDRG2, HNF1A-AS1, SCRT1, ENSG00000236327, UBXN6, ENSG00000238268, AC080013.5, ABHD12, MMD,
DYRK1A, PSPC1, MAP3K8, SLC25A21, BLOC1S4, ENSG00000233836, LOC124904666, ERFL, RNU6-1216P, RAP2CP1, ZNF426-DT, DCAF11, ENSG00000251301, SLBP, ABCB4, COL27A1, TOX2, RPL7A, TMX2-CTNND1, BCAS3, LOC101929408, RSBN1L, LOC100422225, CDS2, SCARA3,
ENSG00000272384, PGAP6, ENSG00000279945, AL356017.1, UNKL-AS1, AC231533.1, LINC00612, SP140, ENSG00000183148, OIP5, AC005162.2, ENSG00000258411, DNASE1, MLLT6, ENSG00000275839, AC025283.2, RMRP, FAM81B, PAN2, CACYBP, AL137024.1, FAM193A, ENO1-AS1, AC114956.1, CCDC134,
ENSG00000230914, ZSCAN9, MBLAC1, ENSG00000225046, PNPO, AL160313.1, BMPR1B, ENSG00000236008, AC009487.3, KRIT1, HELLS, RNA5SP304, BASP1-AS1, MICA, TMEM44, ENSG00000231550, ENSG00000238123, POP4, MTOR, AL365273.1, NTN3, BLVRB, IL10RB, RNA5SP155, PIGC,
C7orf25, ANKRD16, AC004584.3, GCC2, QDPR, ATP5F1E, P3H3, KRT9, LIX1L-AS1, RCOR1, ENSG00000230003, ENSG00000269014, TASP1, AC009118.2, FHIP2B, ASS1, ENSG00000283182, BZW1-AS1, KCNH5, CCDC167, RMC1, POTEH, ENSG00000254124, CAP1, OPCML,
BNIP3, NEDD8, EPS15-AS1, ADNP-AS1, PDPR2P, ENSG00000232491, ZNHIT6, ENSG00000279212, ENSG00000254454, RIT1, AL161640.1, CASR, ENSG00000261485, SPTLC1, AC008115.1, ENSG00000259784, DOCK4, NKX6-2, PAX8-AS1, RNU6-288P, KRTAP10-2, DYSF, AL138831.2, PREB, ATP6V1G2,
FCAMR, SEM1, CENPA, PKN3, LINC01435, GOLM2, FAM117A, RACK1, RPL5P18, VGF, RPS2P29, RN7SKP153, KLF3, LMBR1L, MAPKAPK3, CDK4, RPSAP5, MIR548Q, CLEC16A, HIPK1, ENSG00000223559, RNU6-190P, SGSM1, KCNV1, RN7SL447P,
EXOSC8, LINC01960, AP000640.1, STK4, UBE2J1, LOC124904546, AC003092.1, BIN1, LINC02248, SOCS1, GCNA, USP38-DT, NFATC2, C5orf34, LINC03008, AC106782.5, KLF7, ENSG00000229947, GCSH, ZNF296, AC026414.1, SREK1, DOK4, LOC105370047, RNU6-501P,
ERG, MROH7-TTC4, PAG1, SMG6, ENSG00000275038, RAD21-AS1, TM4SF1, GSTM4, AC005244.2, WNT9B, UBXN8, GCKR, RPS18, TEX22, ENSG00000243674, MIR320A, NIPSNAP2, ZNF529-AS1, GSTCD, RNU6-454P, TTC14-DT, ZKSCAN4, AC015909.4, NIBAN2, AC132872.1,
DGKZ, ZNF420, AC073655.2, RN7SL448P, LIPT2, DAGLB, ASF1B, ENSG00000265799, RPL21P56, AC092675.2, GIT2, ENSG00000259132, ENSG00000225695, RRP1B, PDZD11, TRAF7, VSTM1, NKX6-1, RTN4, LASP1, PDE2A-AS1, COA6-AS1, SLC11A1, CCND1, ENSG00000272752,
MTCO2P1, ENSG00000203397, ENSG00000227946, SPI1, ZBTB10, ENSG00000254860, CPEB4, AC116351.2, ZNF579, ENSG00000267332, ENPP5, CYB5B, PARVB, NCKIPSD, RNU6-362P, CHID1, SAA4, ZNF22, MOB3C, LOC100505782, PHLDB1, AASS, AC009139.2, ENSG00000263125, KCNQ1-AS1,
ENSG00000249840, LINC02236, ITSN2, MIR5700, ACTN1, ADCY3, GLE1, MIS18BP1, CBX1, ADRB1, CFL1, TMEM51-AS2, ZNF48, ZNF287, NINJ1, AC092567.1, CHUK, TBX1, PPP1R36, PYCARD-AS1, RNU6-487P, RNU6-993P, ENSG00000274874, C1QL4, LOC124900352,
CNTN4, GPR137C, PPFIBP2, RAB15, MPP2, LSM5, SPHK1, TECPR2, ZFX, UBE2T, ENSG00000253385, PRANCR, ENSG00000213117, SLC37A1, ATP6V0B, USP36, DPY19L3-DT, CNOT6, AL389889.1, THAP10, SUFU, PLEKHH2, ENSG00000273894, ENSG00000255972, LAMA5,
ERAL1, TDH-AS1, ENSG00000111850, ETAA1, PRRT1, LINC01657, ENSG00000253330, CASC11, GLYCTK, ENSG00000244167, PPP2R2A, CPA5, ENSG00000249489, ENSG00000250049, ATF7IP2, RN7SL11P, LOC100288683, AC016773.1, ENSG00000283528, ENSG00000219992, RNU6-151P, LOC101927702, LINC01348, COPS8, LINC01925,
IGHD3-3, AC108025.1, SULT2A1, FBXW8, A2M-AS1, PFDN4, ENSG00000267446, SSBP4, LINC00886, DNAJA4-DT, RTL8B, AC099554.1, PEX10, AL357314.1, ENSG00000278922, CIROP, SEPTIN9, ZNF23, AC087752.3, COQ8B, EVPL, LOC124900298, SUCLG2-DT, IKBKE, PDE6D,
LOC105371773, MTM1, APCDD1L-DT, EED, ID1, JAK2, TRIM22, TBC1D19, TSTD1, ENSG00000240489, LINGO1, CD79B, FBXO24, PKMYT1, AC026770.1, PRNP, MNX1, RNA5SP283, MBL2, ENSG00000224188, PARD3B, STT3B, ENSG00000276233, ETS1, CEACAM21,
ENSG00000228262, SYT12, YME1L1, NR2F2, PPATP1, TMEM50A, AC109349.1, LINC02583, ANKRD53, SLC1A5, SLC22A11, AC010976.1, ZNF649-AS1, LOC100129434, PARD3, CIMAP3, SLC60A1, ENSG00000271180, TSPO2, RPL7P30, LOC440180, SLC33A2, FAAP100, HIPK2, USP47,
CDC123, KPNA7, IGF2, B4GALT6, SLC14A1, MLH3, PLBD1, ATP6V1B1, AL133240.1, HP, PNMA8A, ENSG00000226825, RNA5SP292, RABGAP1L, SIK3, HIRA, ENSG00000256100, BRINP1, ENSG00000279766, CSF3R, TAFA4, EXOC8, FGGY, OPA3, SMAD1-AS2,
ENSG00000164053, BDKRB1, MLF1-DT, ENSG00000257847, PNO1, REV3L, OSBPL9, UBE3D, CYB5A, ENSG00000250634, PVR, ENSG00000253841, DNAI1, STIM1-AS1, RNU6-910P, HPCAL4, ENSG00000280186, ENSG00000251967, LPXN, RAD51D, USP20, ENSG00000259296, CFH, SECTM1, COX6A1,
ENSG00000274293, RTN4RL1, RBM8A, VN1R106P, AL592494.2, GJD2, VSIG10, ENSG00000245958, FOXR1, AC008268.1, SHKBP1, PCNT, MTCO2P4, ISM2, WHAMM, FUCA2, LRRC45, SLC12A6, AL035420.3, TMEM254, MIR3609, DUSP6, SRMS, ENSG00000125695, SEMA3C,
POLR2B, DCAF5, ENSG00000231369, AC026461.3, AL354919.1, DDX6, IRF8, FBXO15, BLCAP, MAP4K5, PPP6R2, RNF43, LMO7, ENSG00000186184, CHRDL2, PPP1R26, HAPSTR1, ENSG00000258990, UPP2-IT1, TBXAS1, SRBD1, ENSG00000236021, CTSW, ENSG00000262097, SCNN1B,
MARS1, IP6K2, GFI1B, TM6SF2, MROH7, H4C1, AC068888.2, SNX7, PRRT1B, IL12A-AS1, ENSG00000280987, CAPN12, WDR19, NFKB2, OSR2, HLA-DMA, AC068675.1, RNU7-18P, LOC100506405, DNAJC17, MIR324, ENSG00000234177, USP21, NHSL2, AC010336.1,
SOX2-OT, TLR5, ENSG00000256737, PALB2, H2AC15, VPS9D1-AS1, GGNBP2, STK16, RASSF8-AS1, ENSG00000273345, PPARGC1B, GABARAP, ENSG00000258790, COA1, ENSG00000234120, ENSG00000267174, RCL1, DPYS, PPP1R1C, DNAAF2, MASP2, CDK2AP2, CHN1, EFCAB11, AKNA,
JAG2, ENSG00000279528, ATOH8, ZNF226, MIR181D, MIR4482, GLUD1, ADAMTS9-AS2, TARS2, CD8B, GPR3, ARHGAP5, NARS1, ENSG00000215878, ENSG00000237276, CD109-AS1, CST5, STK10, RPL26P2, ENSG00000225832, PURB, PRODH2, ENSG00000251550, ZKSCAN2, SUCLA2-AS1,
ZFPM2, ENSG00000225650, ACER1, AC103564.1, ENSG00000278205, AC106028.2, RPS11, ELMO3, FBXL13, FBXL19-AS1, APOH, RAPGEF4-AS1, DYDC1, ENSG00000278400, AC104662.2, PRKACA, GABPA, MIR9-3HG, IDH3A, MGAT4A, FAM217A, ENSG00000276859, SNX14, FAM114A2, ENSG00000263731,
LOC124900462, ZNF57, TRIM41, FBN3, ZSCAN18, RNF126, CHD8, DGCR2, GDPGP1, DDX11, AC016027.1, TMTC2, SAMD4B, DGCR5-1, RNA5SP505, ENSG00000233656, SARDH, ZNF432, RFX2, OR7E101P, JCADP1, AC015712.7, GALE, ATOSBP1, EVA1B,
PARP6, MIR4269, MINAR2, SYP, ENSG00000268751, AC008735.2, FMN2, ENSG00000265883, CES1, AC002401.4, ENSG00000279196, SEC24C, SMAD2, INPP5B, Z99774.1, LOC100128906, NME3, AC004522.3, PRKG2, OTOG, PRKCH, ENSG00000280365, QSOX2, AL355870.1, DHX32,
MX2, SEC14L3, TMEM40, EIF3D, RN7SL719P, MAP3K9, ENO3, ACAA2, TMEM132E, LOC124906340, SPARC, TRMT1L, PDZRN4, RN7SL391P, TGDS, CNPY1, NRGN, ENSG00000265257, LINC02517, ENSG00000223967, RAB5B, ENSG00000236165, ENSG00000280333, CD68, ODR4,
MIR6811, ENSG00000226425, AC012065.1, OSGIN1, TCTA, CFAP276, CACNG6, MIR642A, WNT2, GTPBP3, CASP8, HM13-IT1, DCDC2C, JAK3, KISS1R, RPLP2P4, MIPEPP3, AP003498.1, KATNBL1P1, AL583852.1, HLA-DPB1, ASIC3, ENSG00000225402, HIF1A, COPS5P2,
FBXL8, ENSG00000231744, BUD31, SLC25A51, DPY19L1, MARCHF10-AS1, AC010980.1, PTPRF, TM6SF1, NTSR1, TMEM250, DDX47, CFAP99, RPL10A, FA2H, ENSG00000235720, TMEM131, FHL3, CNNM4, ENSG00000262352, MIR6803, PHF8, RN7SL481P, ENSG00000259205, AC091588.1,
GOLGA5, LOC100421257, NAV2, OSR1, LOC124903667, GUCY1A2, ENSG00000261886, AF001550.1, GCSHP5, ADCK1, AL133343.1, ERAP2, MSLNL, AL928921.1, AC004232.1, C19orf12, TNIK, CERS3, ENSG00000256044, RBSN, RUNDC3A, MVD, RNU6-615P, HYLS1, CCNP,
MKS1, HOXB2, ENSG00000214772, FETUB, RN7SL444P, GARIN5A, ZHX3, MYO7A, LINC02035, CYB5D1, AC006296.2, CHEK2, GTSF1, KLHDC1, DHRS3, ACAA1, NPM1, RCHY1, NT5C1B, AL360181.1, AC134043.2, WDR89, ENSG00000226040, PRXL2C, NPAS2,
ZKSCAN2-DT, UPP2, LOC124900399, WDR75, PER3, UTP20, DIABLO, NPIPB2, SPAG4, ENSG00000227543, ERICH6, RPL23AP71, LINC00939, SPAG8, ENSG00000255339, ADGRF5, PRC1-AS1, H2AC7, RB1CC1, KREMEN1, LOC124902769, DKFZP434A062, AFAP1L2, ALDH3B1, PRORSD1P,
AC091951.2, SLC39A1, COLEC10, STRA6, EPM2A, SAYSD1, SOAT1, PLG, DLAT, DPY19L2P1, ENSG00000267120, APLN, ENSG00000254680, NPY2R, NOVA2, PAAF1, ANKS3, RPS6KA5, SRP72, ENSG00000279378, GGCTP1, RPGRIP1L, ATG9B, TBC1D13, ENSG00000176752,
PDXDC1, GLB1L3, NR6A1, WARS1, AMOTL2, FTLP10, SNRPC, IMPDH1, LINC01716, SWAP70, ENSG00000279412, MAFK, RAB28, MOB1A, MIR583HG, OTUD4, LCMT2, AC046143.2, SLC18A2-AS1, ATXN10, RFWD3, ENSG00000240246, PCCA, ARHGEF17-AS1, FNDC3A,
AC073333.1, ENSG00000253374, FGF14-IT1, SNORC, GTF2H1, NPDC1, MIR122HG, TASL, ZNF441, AC009487.1, ZFAND2A-DT, ENSG00000267768, AC017071.1, CDHR1, PSTK, KAT5, DSN1, CCDC144CP, KRT78, LOC388282, LMAN1, FGF18, STARD4, NUDT15, RPL5P14,
PDIA2, ARMCX6, TXNL1, CDCA7, RETREG3, GLIDR, FKBP15, RXRB, RPL36AP51, AC112187.3, RAB6C-AS1, PRKAR2B, ENSG00000267059, TWNK, ANKRD11, SRRM2-AS1, ENSG00000219329, DLGAP4, EIF6, RPIA, BARX1-DT, MYB, ENSG00000237027, TNFAIP2, MCM3,
RPL15, ZNF276, AC006449.6, KCNMA1, FNDC3B, SSBP3, AMN1, PRPF6, ENSG00000244560, SLC35E3, ENSG00000267002, FGF12-AS2, AC062015.1, JMJD7-PLA2G4B, ENSG00000225511, RRN3P3, MBL1P, PDGFC, AC010735.2, ENSG00000277269, C15orf40, PPP1R35-AS1, PPP4R3A, LRRC2, ERG28,
MIR378D2HG, NDN, TRPS1, ALG13, SKIC3, ENSG00000250249, ENSG00000258038, CARMIL2, PANX1, LINC00941, TMEM45A, ENSG00000278999, AMIGO2, AL157414.1, RPS15, MFAP3, ENSG00000281311, CLDN5, RNU5E-4P, ENSG00000279253, OOEP, ENSG00000237499, ZNF555, ENSG00000247699, SEMA3F,
SYNGR1, AC126763.1, ENSG00000228979, SCARNA13, ENSG00000256963, LINC00885, MPO, TRBV7-3, ENSG00000254973, ENSG00000200867, ENSG00000213277, ENSG00000267472, APOB, ENSG00000255533, LINC02015, INSIG1-DT, TIGD2, ACSL3, RNU6-955P, INO80B, ENSG00000237601, COL4A2, MIEN1, ZG16B, FGFBP2,
TIPARP, SESN2, ADPRM, FBXW7, ENSG00000271490, TIAL1, PHF13, CPEB3, SAT1-DT, ENSG00000266208, CSPG4P13, PPM1B, ARLNC1, LINC01270, ZNF77, INTS7, ZBTB1, ZNF81, ENSG00000271482, LINC01537, ENSG00000229666, RAD21, NIPBL, TLX1, ENSG00000231920,
ERLEC1, IGHD3-10, AC016405.2, AC008121.2, IFRD1, LOC105375614, RNU6-1152P, ENSG00000283064, PCGF3-AS1, NCEH1, AZU1, AC074032.1, FGFR4, SEPTIN1, FRMPD3, AC105345.1, ZNF239, ENSG00000242162, CELSR3, MFSD2A, RASA4, LOC101927793, C1orf56, PRR27, JPT1,
GLUD1P3, ENSG00000251439, GPR83, LOC400026, AC135178.4, TNRC6A, SAP30L, MRFAP1L2, GAN, AL049555.1, TNFSF9, MIR6769B, ZSCAN22, NPC2, IFNAR2, AC068790.3, NDUFC2-KCTD14, MT-ND1, CACNA2D2, AP002907.1, KCNH6, INPP5A, SPMIP5, ENSG00000279590, SAMD8,
EEF1D, AC012322.1, MKKS, RNU6-1168P, AC016907.2, SLC38A2, NQO2-AS1, AC010913.1, AL669970.1, AL022315.1, IGSF21, AC027031.2, ABCF1, PRPF38A, ENSG00000229539, ENSG00000238279, LINC00690, MPPED2, CYP2W1, ZNF142, BTBD7, NUDT14, ENSG00000239503, AL512303.1, CYP2B6,
ENSG00000222438, COIL, LNP1, CISD2, AC096637.1, IDNK, CCL26, SRD5A1, EMB, MIR3188, ENSG00000203497, AC097478.3, SPEF2, HLA-E, HSD17B12, PITX3, MARCHF11, ENSG00000231793, FKTN, MIR4507, STARD5, SKP1P5, CLN8, NECTIN1, CIMIP7,
ENSG00000258665, SLC4A8, TTC36-AS1, KRTAP3-1, NECTIN2, TAS1R1, ENSG00000237301, ENSG00000232848, ENSG00000176933, ESF1, ENSG00000268660, LBP, AC024579.1, RN7SKP210, ZMAT5, RPL30P12, POLR1A, C5orf15, ENSG00000234571, HAGLR, ISCU, PRDX6, LOC100129923, BCL2L1, LOC102723604,
MIR6871, RN7SKP33, H2BC10, AP000766.1, LNC-RHL1, TIMM29, ITGAM, HSPBAP1, RSPH1, LOC101927769, ATP2B1-AS1, RBM28, RN7SL170P, CCDC34, MVP, ENSG00000215156, INO80B-WBP1, ENSG00000259316, ENSG00000277217, POLDIP2, MIR5008, RFX4, MIR615, ENSG00000279742, ENSG00000225755,
TPP2, AC010729.2, ZNF436-AS1, ENSG00000237021, AC132938.2, ETNK2, LINC00662, ENSG00000258677, HLA-F-AS1, ENSG00000213888, BTF3, PIK3CD, LRRC37A11P, GMDS-DT, DAPP1, ENSG00000265421, NCAPG2, AL138787.2, GSG1L2, ENSG00000236807, GGA2, ENSG00000229407, NUBP1, RPH3A, CELF6,
SOCS6, ATP5F1B, USP13, TNNT1, TMEM117, ENSG00000279982, AC109479.3, RNASE4, ENSG00000272931, CALM1, RNU6-7, LCN9, LINC01143, SH3PXD2B, LOC105377543, FOLR2, KMO, BPIFC, RNH1, TFDP1, SNAP23, ZNF565, SS18L1, LINC02757, ISL1,
ACBD4, KIAA0319, FBXO10, LLGL2, RNU5E-9P, SLC39A7, METTL2A, COMMD6, ST20, TAC3, VPS26C, SLC28A1, AKIP1, DMD, CENPP, ZFTA, ENSG00000220884, ENSG00000280151, ENSG00000274823, COL4A1, MIR4429, AC027018.1, AC040914.1, KRABD1, MIR4435-1,
CAMK1D, ENSG00000238045, GRK6, ENSG00000258284, WDR83OS, ENSG00000259010, TRAPPC6A, TOE1, MIR4434, SELENOOLP, LRP5, TDRD9, LOH12CR2, TMEM258, ADCYAP1, SSH1, RN7SL756P, AC099681.2, SERPINA5, LOC124905092, ENSG00000231264, KLF15, ENSG00000217268, LOC105375671, RPS17P7,
PSMD9, AKAP1, ZNF181, BRMS1L, NIF3L1, OR1L1, CEP20, DSCAM-AS1, ENSG00000260093, KCNG3, ASNS, TUBA1C, AC089984.1, ENSG00000228943, MIR124-2HG, GPAM, ATP7B, SLC25A3, FBXL12, SEMA6B, CEBPB-AS1, KRTAP2-3, ENSG00000229559, PRAP1, VPS33B,
AC005546.1, EDC4, MIR5087, C2CD3, SDCBP, MIR1273C, ENSG00000255951, WDR90, LEKR1, FOSB, STIM2, CBR1, ZNF501, CCDC150, LOC105375070, IKBKB, HTR5A, ENSG00000270604, ECM1, HAUS5-DT, FOXP4-AS1, PELI2, ARCN1, PWWP2B, RPS17,
FO704657.1, NEFH, ENSG00000234721, ENSG00000223396, ZW10, ZNF385C, MISP3, AFG2B, ENSG00000279233, SPEN, TFAP4, AC243960.1, DTNBP1, PLAU, ENSG00000267794, COPS7A, SLC16A14, SOX8, GEN1, ANKRD13D, TREML3P, SHMT1, VEZF1, GNAT2, ENSG00000279306,
ENSG00000243501, ZNF547, FEM1C, PPP4R3B-DT, IFITM10, ENSG00000269547, RNU6-813P, ENSG00000229857, AC005786.2, CCNG2, RNU6-9, ENSG00000224476, WIPF1, SNX29, DMRTB1, NUCLEOLIN, BABAM2-AS2, ENSG00000278234, PDZD7, LOC124902101, ENSG00000240132, RPL34-DT, FAM174B, AC139887.1, MOSPD1,
ENSG00000278144, ENSG00000257477, SCN8A, TMEM135, TRIM9, FHAD1, RASA1, ACSF3, ETS1-AS1, ARNT2, MINK1, ENSG00000260165, PML, MICOS10, FURIN, TFAM, ATMINP1, AC073957.1, TEX28, ZSWIM8, ENSG00000279840, LOC107984807, C8G, CFAP298-TCP10L, ATF7-NPFF,
DNAJC27-AS1, PALM, LINC01260, TIGD7, RGL4, GYPE, ZNF143-AS1, RPL17, CLIP4, CDK5RAP1, SPP1, GOPC, AL136985.2, CLDND1-AS1, KRTAP10-10, PRAG1, SUN2, ENSG00000232925, SLC16A13, ZFAND6, HSPA1A, ENSG00000257129, LGR6, ENSG00000230992, ENSG00000281855,
NCR1, ECEL1P2, TRIM59-IFT80, PLAAT3, RNU6-984P, ENSG00000279255, EXOSC8P1, PARG, GAMT, CHKB, LINC02011, ATF1, PSPH, SLC25A5-AS1, MIR6779, DRC11, MYBPH, ENSG00000250316, POLR2C, CPAP, ENSG00000224565, ENSG00000235501, VWDE, LRRC9, APOC4,
ENSG00000258072, HECTD4, FEZF2, BCL3, AL356218.1, NODAL, CYP26C1, PRDM1, ENSG00000260944, MAGEC3, ENSG00000235628, PNMA8B, GLB1L, LINC01224, SETDB2, SYN2, CFAP43, NDUFS2, SLC22A4, ZRSR2P1, ARGLU1, ENSG00000240535, ENSG00000248821, ZCCHC10P1, CLEC4C,
STARD7, SNRK, MRPL12, ADAP2, ENSG00000228350, ENSG00000266943, SMG1P3, ANKRD24, NIN, ZNF649, FGF13-AS1, CYFIP2, ADH5, RPSAP25, ENSG00000275157, FBXO44, DEK, EXOC6B, TTC21B, USP5, IGKC, FANCD2, ENSG00000249740, PRELID3B, PEDS1-UBE2V1,
SLC24A3, WNT7A, ARHGAP10, RNU6-858P, AP001180.2, SNN, AC005746.3, ENSG00000235549, SIM1, ENSG00000233937, TMEM11, LOC101927511, SKAP1-AS2, CNGA1, OSBP, MAD2L1, AQP11, SLC25A52, TMEM108, TTI1, PRKAB2, PLAT, RARB, HUWE1, COA6,
NISCH, AL049870.3, ST8SIA6-AS1, RN7SL799P, MTHFD1L, AGPAT3, PPP1R16B, OSBPL5, ZNF321P, MYO19, FGD5, ENSG00000252200, ADAT2, PSMD4, KLF10, POU5F1, PRKAR1B-AS2, DHX36, ENSG00000265428, VANGL2, IQGAP3, LOXL1-AS1, CHST6, CABP1-DT, SGIP1,
METRN, CAPN9, CEACAM19, TMEM260, ENSG00000231210, LRRC47, CNST, GPN3, RNU2-8P, ANGEL1, AL157937.1, EIF3H, ARHGAP40, ZNF878, INKA2, ANKAR, SNCAIP-AS3, AP2B1, DNAI3, PILRA, CDKL4, CUTALP, EIF3J, LRFN5, DGKZP1,
TBXA2R, ENSG00000269945, TLR1, ENSG00000235010, GADL1, AC011891.2, FRMPD2, ZNF789, UBE4A, LIMD2, ANO8, MLST8, AC011374.2, SPRYD7, ZNF793-AS1, AC099329.1, WNT11, ARFGEF1, DHODH, BHMT2, ENSG00000259021, NLRP1, FASTKD1, TMPO, QARS1,
ENSG00000258465, C5orf47, DYNC1LI2, B4GALNT3, CERS1, CHAMP1, SIKE1, MCL1, RBPJ, GLI4, ENSG00000229020, AC074052.2, LINC00216, MICAL2, GATAD2A, LDHD, TRAJ33, SAP18P3, ENSG00000230079, ENSG00000265028, ZNF561-AS1, ENSG00000260403, SIL1, MED7, ENSG00000234323,
ZNF850, HSPB2-C11orf52, ENSG00000004866, ZNF559-ZNF177, SLC25A11, RPL27P12, ZDHHC23, CKLF-CMTM1, PLCB4, TRIP6, PIWIL4, PBK, C3orf52, RNU6-1209P, SEZ6L, AL137230.1, ENSG00000278237, TES, GASK1A, FAM239A, GNAS, VPS35, PTGS1, TMEM150A, AC022034.4,
ENSG00000272078, YBX3, ENSG00000237821, ARPIN, AKT1S1, SOCS2-AS1, CNBP, DDX27, DNA2, STAR, ENSG00000280734, ZFP1, FNDC11, PPP1R16A, KBTBD2, FRG1CP, FAM174A, NXPH2, OXA1L, BBS1, TBCC, STXBP5L, CA9, SLC34A3, TOX3,
ENSG00000278967, PHOSPHO1, PLXND1, AJUBA, AC105105.4, RBM5, ENSG00000231160, UCK1, HNRNPLL, ENSG00000229609, RFC4, TTC9C, WDR18, LOC112268270, ENSG00000270839, CIZ1, ENSG00000233246, TSPAN31, WRNIP1, PTAR1, NT5C3A, TMEM25, TFE3, ENSG00000279337, SPATA22,
HOXC11, APOBR, PSAPL1, MAP1A, CTTN, ENSG00000217094, ATF4, ENSG00000223723, RAP2C, ATF6, ENSG00000272969, TRIP11, ALPP, CRNN, FBXO5, AL445685.1, IGLVI-70, ENSG00000267168, SALL1, ENSG00000267280, TRIM35, ENSG00000283201, AC073508.3, RPL13AP27, DIP2C-AS1,
LOC124900311, NCCRP1, ENSG00000233952, AC090505.2, RNU6ATAC2P, FBXO33, ALKBH6, ENSG00000244119, ENSG00000277878, STX7, ENSG00000262728, RPL10P3, SNRPF-DT, MIR6821, SLC12A5, NDUFS3, PLPP7, LOC105379327, ANKRD37, MARCHF2, KLHL35, ATP12A, ENSG00000267750, ENSG00000258493, IL18R1,
GRPEL2, ZNF605, ERF, ENSG00000267778, COX7A2L, KIAA1549, RBCK1, DCAF15, ENSG00000213539, PTDSS1, KANK3, ENSG00000197943, CLMN, ENSG00000249898, TMEM51, AL691482.3, OR6C65, ETV7, BMP10, MYD88, KRT18P61, GAR1-DT, ENSG00000255159, ENSG00000256566, RLN2,
WWC2, GPANK1, AL121820.2, NHERF2, LOC105374796, DNAJA4, ENSG00000255163, FAM149A, ENSG00000224067, AKIRIN2, RNA5SP449, ACTG1, THSD4, LRRFIP1, RPS17P5, ENSG00000244649, LINC00642, COMMD7, CLDN14, ENSG00000223475, GYG1, AC131157.1, NDFIP1, SSTR5, NASP,
BCORL1, NKILA, CARD11, GDE1, IFIH1, ENSG00000274551, MERTK, AL031705.1, ENSG00000283187, COLEC12, AL590822.1, PPIB, TSKU, NAE1, ENSG00000271086, SFR1, SGCA, PLAAT4, PRR5L, AL008726.1, G6PD, ENSG00000184303, ENSG00000233838, TM4SF19, AP1G1,
NAIF1, AC084346.1, ENSG00000250299, LRATD2, TTC39CP1, FBXL5, DCPH1, CACYBPP3, ENSG00000271874, RAPH1, PIERCE1, ZNF821, SEPTIN7P2, MXRA7, MPP7, SKP1, ENSG00000230021, CTNNB1, CLCN4, LINC02285, HSPA12A-AS1, ENSG00000241572, LRRC24, WARS1P1, F13A1,
RIMS1, MIR3180-5, ENSG00000237236, BET1, ENSG00000279227, FAM32A, RBM20, EFL1, SIRPB2, CPSF2, AC079834.2, ZCCHC17, AC247036.1, LINC01929, SNORA52, DLGAP1, ENSG00000270876, ATG16L2, PGAP2, ENSG00000214288, ENSG00000179342, FMC1, ART1, NQO2, EDRF1-DT,
TXN, RNF150, ADPGK-AS1, METTL5, TSEN34, LOC100289230, RNVU1-18, SFTA2, CSF3, CCDC146, AC027088.1, ATP23, MOK, PDCD6IPP2, ENSG00000255338, SNORD60, GPR61, ENSG00000241661, RNU6-1116P, CYP2S1, RDUR, ENSG00000227775, KIFAP3, TMEM186, LRRC49,
ZNF397, LRP5L, MTCH2, ENSG00000227038, ENSG00000283519, EMX1, ENSG00000254286, GPSM1, RAB14, ALDOC, ENSG00000234775, BMI1, ENSG00000204053, GDF7, PCDHA11, SPAG1, AC062004.1, CNOT10, ENSG00000237126, PNRC1, MYL6B-AS1, CRAT, ADCY6-DT, AJ003147.1, AC020765.2,
APEX2, ENSG00000237854, AP005120.1, ATG16L1, EIF4G2, ENSG00000213644, USP2, RIOX2, FAM151B-DT, CHL1, ENSG00000260148, ARC, ENSG00000273596, PATZ1, ENSG00000229107, ADAMTS17, ZDHHC4, RNU4-92P, PRPF38AP2, MIR4713HG, LINC02608, SERHL, RYR3, CACNB1, ATG14,
DEFB1, MIR549A, CCDC18, RPS25P3, AC096736.1, ENSG00000259320, RPL38, CEP95, TRIM52, GPRC5A, RTTN, AC009269.3, ENSG00000281769, ENSG00000259953, NPIPB14P, CALHM2, ENSG00000282995, LOC101927344, GABBR2, YPEL3, ALPL, LINC00933, IL12A, LINC01038, H2BC3,
RASAL3, PLLP, ENSG00000218672, ENSG00000237567, TOR2A, RPS20, LOC124900243, MRPL24, SVIL, VAPA, HTRA1, TGFB1I1, NEU3, ENSG00000226747, PPP1R11, EIF3L, MORF4L1, ENSG00000258311, IGLON5, ENSG00000279713, DRGX, PITRM1, ENSG00000228327, RNA5SP44, ENSG00000283299,
OTOR, ENSG00000226864, CEBPZ, NACA2, CTNS, RPS2P21, ZNF710, MYCBP2-AS1, PODN, TRPC3, MCFD2, RNA5SP524, ATAT1, LINC02754, C10orf143, ENSG00000260156, ENSG00000257885, RRAD, SLC39A10, ENSG00000271099, ENSG00000253665, ZNF37CP, RNA5SP74, REN, RNU6-1105P,
EMD, ENSG00000280389, SGPP1, ENSG00000278965, RPL27A, ENSG00000279152, LOC105374989, TOX-DT, NDUFAF7, RN7SL268P, RPL36P11, SNX8, TST, LHX4, TMEM198B, AC025370.1, LOC124905013, LINC00472, AC119403.1, ZC2HC1B, ITGB8, LAIR2, THAP12P5, ANKS1A, ENSG00000224897,
GALNT16, CU104787.1, XPC, NINJ2, GVINP1, KLK4, ACBD7, SEC61A1, RPS2P36, MID1IP1, AC009955.3, DAD1, ACSBG1, KCNIP2-AS1, TMPRSS5, OSGIN2, ELP1, AC112907.3, MYO9A, SCGB2A1, ALDH1A3-AS1, LOC101928053, AL023693.1, ENSG00000223488, CENPI,
SNX25, RNU6-1160P, C17orf75, PHYHD1, HSD17B10, AL121761.1, ASL, ENSG00000280160, EIF1, LRRC14, ENSG00000235763, F11R, TRAF3IP2, POLD3, AC003965.2, ENSG00000164616, GYS2, CLPSL2, SNX16, ENSG00000259215, GATA3-AS1, TTC39A, LOC101928952, AP005131.6, ANXA6,
WDR77, ENSG00000257730, RUNX1T1, SNW1, RIN2, SYTL1, ENSG00000225264, LMNB1, LINC03065, ENSG00000218428, PXN, SAMD15, RPSAP3, LOC100505774, CALHM3, ENSG00000225850, AC018767.2, PARN, CEP162, ENSG00000267624, AL713965.1, ENSG00000268589, ENSG00000228918, GAS6-DT, ENSG00000254233,
SLC4A7, KDM4C, UBE2V1P4, CLIC1, PPP3CA-DT, CLDN7, CCDC192, TMEM14C, AL121583.1, TEX10, UHRF2, CCSAP, ENSG00000216663, RHOC, TSEN15, NPY5R, AGO2, C11orf68, CBLB, NKD1, CTSA, ENSG00000237990, CD2BP2, ENSG00000260774, RNA5S6,
ENSG00000279198, SCARF2, ENSG00000229970, ENSG00000280305, LOC124900369, RPL36AP52, EIF2B4, RFX1, PCLAF, ENSG00000241462, OSTF1, ISLR2, MSRA, FAM199X, PGP, ENSG00000250771, CORO1C, PGBD5, ENSG00000213028, TMEM233, NLRC4, SNRNP35, ENSG00000250045, ZFTRAF1, GGTLC1,
SNORD84, NDRG3, AC242426.3, CD37, LINC01623, LOC124901525, CSF1, LINC02716, RNU6-665P, ENSG00000283583, DSE, TRMT44, H2BC17, ENSG00000272146, LINC01366, GRHPR, NLRP6, ZNF611, MAGEA11, KHDRBS3, PMF1, SYCE2, ENSG00000229421, LOC124900471, FKBP2,
AC087894.2, SNX30, SNORA71D, FCHSD2, ENSG00000234773, PTTG1IP, GABPB2, KRT89P, ENSG00000258917, ICA1, LINC01531, AL158151.2, OR5AC4P, GALK2, LINC02135, LINC00654, LOC124900421, ENSG00000232117, CD22, ENSG00000267426, SDR42E1, TRMT112, AC005225.2, ENSG00000255642, KLHDC3,
LOC729732, ENSG00000273257, EIF2S1, ENSG00000256372, DBN1, MPV17L, H4C6, CHST8, GMFB, ANKEF1, ARIH2, BCR, SQSTM1P1, PIK3AP1, FKBP14, ZFHX3, PPP1R12A, RBM6, MAP3K7CL, LINC01806, AFMID, ENSG00000279859, CABLES1, SRC, SPG21
